Organism: Gallus gallus
Source: Gene Ontology annotations
Aspect: biological process
Evidence codes: IEA electronic annotation

Genes annotated directly (1):
- SCRG1 (stimulator of chondrogenesis 1): involved in, IEA

GO term: mesenchymal stem cell proliferation
The multiplication or reproduction of mesenchymal stem cells, resulting in the expansion of a stem cell population. A mesenchymal stem cell, or MSC, is a cell that retains the ability to divide and proliferate throughout life to provide progenitor cells that can differentiate into specialized mesenchymal cells.
Identifier: GO:0097168
Synonyms: MSC proliferation
Parent terms: is a stem cell proliferation
